Relations of Homo sapiens RFC3 in curated interaction databases, through Pathway Commons

RFC3 interacts with AGRN (BioGRID) [PMID 29872149]; ALPI (BioGRID) [PMID 33961781]; ANKRD40 (IntAct/BioGRID) [PMID 32296183]; ARFGAP1 (IntAct/BioGRID) [PMID 21988832]; ATAD5 (BioGRID) [PMID 24981860, 31160570]; ATG16L1 (BioGRID) [PMID 30196744]; B2M (IntAct) [PMID 28169297]; BIRC3 (BioGRID) [PMID 30948266]; BRD2 (BioGRID) [PMID 31753913]; BRD4 (BioGRID) [PMID 12192049, 30554943, 31753913, 32416067]; BRD7 (BioGRID) [PMID 30940648]; BTF3 (BioGRID) [PMID 33644029]; CCDC8 (BioGRID) [PMID 24711643]; CCNF (BioGRID) [PMID 33729478, 36114006]; CCT7 (HPRD) [PMID 12192049]; CDC42 (BioGRID) [PMID 31871319]; CDC5L (IntAct/BioGRID) [PMID 20467437]; CDK9 (BioGRID) [PMID 27684187]; CFTR (IntAct) [PMID 36012204]; CHD3 (BioGRID) [PMID 28977666]; CHMP4B (BioGRID) [PMID 31586073]; CHTF18 (BioGRID/HPRD) [PMID 12766176, 12930902]; CHTF8 (BioGRID/HPRD) [PMID 12766176, 12930902]; CIC (BioGRID) [PMID 29844126]; CIT (BioGRID) [PMID 31586073].
RFC3 interacts with CLEC16A (BioGRID) [PMID 36538041]; CLEC4E (BioGRID) [PMID 34709727]; CTDP1 (IntAct/BioGRID) [PMID 31240132]; CUL3 (BioGRID) [PMID 35563538]; CYLD (BioGRID) [PMID 31067453]; D2HGDH (BioGRID) [PMID 33961781]; DAXX (IntAct/BioGRID) [PMID 26496610]; DDR2 (IntAct/BioGRID) [PMID 35384245]; DDRGK1 (BioGRID) [PMID 32807901]; DERPC (HPRD) [PMID 12766176, 12930902]; DNAJC5B (BioGRID) [PMID 33961781]; DOT1L (BioGRID) [PMID 35850772]; DSCC1 (IntAct/BioGRID/HPRD) [PMID 12766176, 12930902, 26186194, 28514442, 33961781]; DUSP7 (BioGRID) [PMID 28675297]; E2F1 (BIND) [PMID 12808131]; ECT2 (BioGRID) [PMID 31586073]; EFTUD2 (BioGRID) [PMID 28515276]; EGFR (BioGRID) [PMID 24797263]; EP300 (BioGRID) [PMID 33742100]; ESR2 (BioGRID) [PMID 29509190]; EZH2 (BioGRID) [PMID 27634302]; FAF1 (BioGRID) [PMID 28443643]; FAN1 (BioGRID) [PMID 20603015]; FANCD2 (BioGRID) [PMID 31180492]; FBXO6 (BioGRID) [PMID 22268729].
RFC3 interacts with FMO2 (BioGRID) [PMID 22242598]; FSCN1 (IntAct) [PMID 20603015]; FZR1 (BioGRID) [PMID 33306668]; G3BP1 (BioGRID) [PMID 26777405]; GABRA1 (BioGRID) [PMID 36030824]; GPR182 (BioGRID) [PMID 33961781]; GRWD1 (BioGRID) [PMID 29991511]; H2AC4 (BioGRID) [PMID 27248496]; H2AC8 (BioGRID) [PMID 27248496]; H2BC3 (BioGRID) [PMID 27248496]; H3C1 (IntAct/BioGRID) [PMID 29568061, 36089195]; H3C10 (IntAct/BioGRID) [PMID 29568061, 36089195]; H3C11 (IntAct/BioGRID) [PMID 29568061, 36089195]; H3C12 (IntAct/BioGRID) [PMID 29568061, 36089195]; H3C2 (IntAct/BioGRID) [PMID 29568061, 36089195]; H3C3 (IntAct/BioGRID) [PMID 29568061, 36089195]; H3C4 (IntAct/BioGRID) [PMID 29568061, 36089195]; H3C6 (IntAct/BioGRID) [PMID 29568061, 36089195]; H3C7 (IntAct/BioGRID) [PMID 29568061, 36089195]; H3C8 (IntAct/BioGRID) [PMID 29568061, 36089195]; H4C1 (BioGRID) [PMID 27248496, 30804502]; H4C11 (BioGRID) [PMID 27248496, 30804502]; H4C12 (BioGRID) [PMID 27248496, 30804502]; H4C13 (BioGRID) [PMID 27248496, 30804502]; H4C14 (BioGRID) [PMID 27248496, 30804502].
RFC3 interacts with H4C15 (BioGRID) [PMID 27248496, 30804502]; H4C16 (BioGRID) [PMID 27248496, 30804502]; H4C2 (BioGRID) [PMID 27248496, 30804502]; H4C3 (BioGRID) [PMID 27248496, 30804502]; H4C4 (BioGRID) [PMID 27248496, 30804502]; H4C5 (BioGRID) [PMID 27248496, 30804502]; H4C6 (BioGRID) [PMID 27248496, 30804502]; H4C8 (BioGRID) [PMID 27248496, 30804502]; H4C9 (BioGRID) [PMID 27248496, 30804502]; HCST (BioGRID) [PMID 33961781]; HDGF (BioGRID) [PMID 21907836]; HECTD1 (BioGRID) [PMID 33711283]; HEXIM1 (BioGRID) [PMID 29845934]; HIF1A (BioGRID) [PMID 27320910]; HNF4A (BIND) [PMID 14988562]; HNRNPU (IntAct/BioGRID) [PMID 26496610]; HSCB (IntAct/BioGRID) [PMID 28380382]; HSPA8 (BioGRID) [PMID 32687490]; HUS1 (HPRD) [PMID 11907025]; IBTK (IntAct/BioGRID) [PMID 26496610]; IFI16 (BioGRID) [PMID 25693804]; INCA1 (IntAct/BioGRID) [PMID 32296183]; ISLR (BioGRID) [PMID 33961781]; ITFG1 (BioGRID) [PMID 25437307]; JUN (IntAct) [PMID 25609649].
RFC3 interacts with KHDRBS2 (IntAct/BioGRID) [PMID 32296183]; KHDRBS3 (IntAct/BioGRID) [PMID 32296183]; KIF14 (BioGRID) [PMID 31586073]; KLRD1 (BioGRID) [PMID 33961781]; LDLRAD1 (BioGRID) [PMID 33961781]; LMBR1L (BioGRID) [PMID 31073040]; LRRK2 (IntAct) [PMID 31046837]; MAFB (BioGRID) [PMID 31822558]; MAGEA9 (BioGRID) [PMID 33961781]; MAGEA9B (BioGRID) [PMID 33961781]; MAPT (IntAct) [PMID 26269332]; MCM3 (BioGRID) [PMID 22939629]; MCM9 (BioGRID) [PMID 26300262, 26870752]; MEN1 (BioGRID) [PMID 35850772]; MEPCE (BioGRID) [PMID 17643375]; MESD (IntAct/BioGRID) [PMID 21900206]; MOB3C (BioGRID) [PMID 37536630]; MTMR4 (BioGRID) [PMID 28675297]; MYC (IntAct/BioGRID) [PMID 17314511, 29467282]; NCL (BioGRID) [PMID 27049334]; NF2 (BioGRID) [PMID 26549023]; NFATC2 (BioGRID) [PMID 27637333]; NKX2-1 (BioGRID) [PMID 28192407]; NOP56 (IntAct/BioGRID) [PMID 26496610]; NPM1 (BioGRID) [PMID 35271311].
RFC3 interacts with NTRK1 (BioGRID) [PMID 25921289]; ORC1 (IntAct/BioGRID) [PMID 26496610]; P2RY6 (IntAct/BioGRID) [PMID 30833792]; PARP1 (BioGRID) [PMID 35271311]; PCBP1 (BioGRID) [PMID 27684187]; PCNA (BIND/BioGRID/HPRD) [PMID 9228079, 10051561, 12171929, 12766176, 24958773, 26344197]; PHLDA3 (IntAct) [PMID 17353931]; PICK1 (IntAct/BioGRID) [PMID 32296183]; PLEKHA4 (BioGRID) [PMID 31091453]; PLEKHG7 (BioGRID) [PMID 33961781]; PRKN (BioGRID) [PMID 35256949, 35509820]; PTEN (BioGRID) [PMID 31685992]; PURA (BioGRID) [PMID 22939629]; PURB (BioGRID) [PMID 22939629]; PVR (IntAct/BioGRID) [PMID 28514442, 33961781]; RAD1 (BioGRID/HPRD) [PMID 11907025, 33961781]; RAD17 (IntAct/DIP/BioGRID/HPRD) [PMID 11907025, 14605214, 14624239, 28514442, 33961781, 35271311]; RAD21 (BioGRID) [PMID 22145905]; RAD9A (BioGRID/HPRD) [PMID 11907025, 35271311]; RAF1 (BioGRID) [PMID 36244648]; RARA (BioGRID) [PMID 35271311]; RC3H1 (BioGRID) [PMID 30209976]; RECQL4 (BioGRID) [PMID 29229926]; RFC1 (IntAct/BioGRID/HPRD) [PMID 8692848, 9488738, 12192049, 18245774, 22939629, 26344197]; RFC2 (IntAct/DIP/BioGRID/HPRD) [PMID 9228079, 9488738, 11907025, 12192049, 12930902, 14624239 and 3 more].
RFC3 interacts with RFC4 (IntAct/DIP/BioGRID/HPRD) [PMID 8692848, 9092549, 9228079, 9488738, 11907025, 12192049 and 7 more]; RFC5 (IntAct/DIP/BioGRID/HPRD) [PMID 9228079, 9488738, 11907025, 12192049, 12930902, 14624239 and 5 more]; RFXANK (BioGRID) [PMID 33961781]; RNF113A (BioGRID) [PMID 35819319]; RNF8 (BioGRID) [PMID 35831895]; RPA1 (BioGRID) [PMID 24332808]; RPA2 (BioGRID) [PMID 24332808]; RPA3 (BioGRID) [PMID 24332808]; RPL10 (IntAct/BioGRID) [PMID 26496610]; RPP40 (BioGRID) [PMID 22863883]; RPS6 (IntAct/BioGRID) [PMID 29568061]; RYBP (IntAct) [PMID 34316702]; SIRT6 (BioGRID) [PMID 34244565]; SLC25A1 (BioGRID) [PMID 27684187]; SMARCAD1 (BioGRID) [PMID 21549307]; SNRNP70 (BioGRID) [PMID 29802200]; SNW1 (IntAct/BioGRID) [PMID 20467437]; SPRTN (BioGRID) [PMID 33567341]; SSRP1 (BioGRID) [PMID 35271311]; SURF6 (BioGRID) [PMID 33961781]; TAF1 (BIND) [PMID 12808131]; TANK (IntAct/BioGRID) [PMID 30561431]; TIPARP (BioGRID) [PMID 35439318]; TMPRSS11B (BioGRID) [PMID 34709727]; TNFSF8 (BioGRID) [PMID 33961781].
RFC3 interacts with TP53 (BioGRID) [PMID 23443559]; TPT1 (BioGRID) [PMID 28846114]; TRADD (IntAct/BioGRID) [PMID 30561431]; TRAIP (BioGRID) [PMID 27462463]; TRIM23 (BioGRID) [PMID 35844135]; TRIM28 (BioGRID) [PMID 29955894]; TRIM29 (BioGRID) [PMID 26095369]; TRIM67 (BioGRID) [PMID 36215168]; TULP3 (BioGRID) [PMID 33187986]; UBC (BioGRID) [PMID 16196087]; UBE2O (BioGRID) [PMID 36273042]; UBXN6 (BioGRID) [PMID 33961781]; UFL1 (BioGRID) [PMID 32807901]; USP20 (IntAct/BioGRID) [PMID 19615732]; VCP (BioGRID) [PMID 23383273]; WDR5 (BioGRID) [PMID 33022573]; WWP2 (BioGRID) [PMID 31048545]; ZBTB38 (BioGRID) [PMID 29490077]; ZNF263 (BioGRID) [PMID 32051553]; ZNRD2 (BioGRID) [PMID 33961781]; ZRANB1 (BioGRID) [PMID 35944360].
RFC3 is in a complex with BRD4 (CORUM) [PMID 12192049]; CCNA2 (CORUM) [PMID 12006500]; CDK2 (CORUM) [PMID 12006500]; CHTF18 (CORUM) [PMID 12171929, 12766176, 12930902, 17545166]; CHTF8 (CORUM) [PMID 12766176, 12930902, 17545166]; DSCC1 (CORUM) [PMID 12766176, 12930902, 17545166]; HUS1 (CORUM) [PMID 11572977, 12578958]; PCNA (CORUM) [PMID 12171929]; POLA1 (CORUM) [PMID 12006500]; POLA2 (CORUM) [PMID 12006500]; POLH (CORUM) [PMID 17545166]; RAD1 (CORUM) [PMID 11572977, 12578958]; RAD17 (IntAct/CORUM) [PMID 11572977, 11907025, 12578958, 14624239, 14681455, 15952889 and 1 more]; RAD9A (CORUM) [PMID 11572977, 12578958]; RFC1 (IntAct/CORUM) [PMID 1670772, 8692848, 9488738, 12006500, 12192049, 14681455 and 1 more]; RFC2 (IntAct/CORUM) [PMID 1670772, 8692848, 9488738, 11572977, 11907025, 12006500 and 9 more]; RFC4 (IntAct/CORUM) [PMID 1670772, 8692848, 9488738, 11572977, 11907025, 12006500 and 9 more]; RFC5 (IntAct/CORUM) [PMID 1670772, 8692848, 9488738, 11572977, 11907025, 12006500 and 9 more].